Factor: BCL3 (BCL3 transcription coactivator)
Organism: Homo sapiens
Source: GTRD 20.06 (part 5 of 6)
Method: at least one ChIP-seq meta-cluster of the factor in the promoter, -1000 to +100 bp from the transcription start site

Bound genes, continued:
CEP85L, SNAPC2, CFAP36, VCPKMT, SIX5, SNORA48, ENSG00000254735, TNRC6B, PRLH, ENSG00000234784, APBB1, ENSG00000265313, PRDM4, H1-5, SHMT1, OGFOD2, PDCD10, PALMD, ZBTB9, ENSG00000267332, ENSG00000272269, ITSN1, PSMD4, KIF23-AS1, CHTF18,
NIT2, GJA1, CCNL1, ME1, MRPL17, KBTBD6, ZNF35, ENSG00000215447, TBC1D19, PPFIA1, HAGLR, SFPQ, PFKFB3-AS1, SLC29A4, THAP1, GSTZ1, HLA-DMB, ENSG00000238199, RPL26L1, ZBTB6, RPS10, GINM1, ENSG00000257800, TAPBP, PCMTD1,
PURB, UMODL1, SWAP70, FIRRE, POLR2J2-UPK3BL1, CAPN7, CCDC174, VPS37B, PRAME-AS, AC022154.1, STXBP5-AS1, BZW1-AS1, HPS3, FBXL18, LRSAM1, MDH1, ZNF432, ITPKC, ENSG00000257052, LGALS3, PCMTD2, LINC01431, ENOPH1, ENSG00000250349, MAPKAPK3,
HARBI1, SPR, AC127002.2, GLIPR1L2, PHB1, ENSG00000273998, EBP, MYPN, LOC124900179, C4orf46, P4HA3, RMND5B, TNFSF12, AC104123.1, PLEKHM1P1, SLC20A2, ZBTB49, RAP2B, TBC1D1, RPL36AL, TBC1D8, ENSG00000267314, ACADVL, AL138966.2, GRIPAP1,
ENSG00000260233, MIR4471, RNF138, ADARB2, ZNF791, LURAP1L-AS1, NOVA1-DT, PCGF1, CPNE3, KDM2B, FBXL4, ENSG00000278999, GTF3C1, TXNRD2, SPIN2B, ENSG00000253552, ENSG00000224436, ZBED5, TMT1A, MIR210HG, LOC124904546, HSD17B14, AL121583.1, PRR29, ENSG00000235501,
LMNB2, STAT3, ZMPSTE24, KCTD11, MIX23, LOC105372165, LINC02614, AL023881.1, AKR1B1, MAGI1, KXD1, ENSG00000271741, TSR1, DSG2, STX3, ENSG00000238018, LOC284788, ENSG00000253100, KCTD16, TBK1, TRMT13, CARD19, PIN1-DT, SACM1L, AP002433.1,
LPCAT3, PPIA, SPIN4, ENSG00000229988, TBXA2R, PRPF3, ENSG00000274798, PMF1, PSMG3-AS1, ENSG00000270761, THRA, ZNF230-DT, C2CD4B, MIR1224, LAMA5-AS1, VEGFB, OSER1-DT, ESPN, ANKRD31, UBC, SLC25A40, AL161756.1, CRTC3, NASP, CEBPG,
ENSG00000272205, ENSG00000279865, EZH1, ZNF629, SLC38A4-AS1, MRPL13, NIT1, YIF1A, RHOH, WDR76, CLSPN, PAIP2, PDK4, ZBP1, ENSG00000255518, COX6C, PSMD1, LINC00467, FAM120C, SF3B4, FNIP1, AC092720.1, IPPK, SNHG17, CASTOR2,
ZNF302, PYGL, H2AX, XAB2, SLC41A2, CDC7, TUBB6, PACSIN2, LRIF1, RNA5SP40, TOGARAM1, GPBP1, CLOCK, NT5E, IRAG2, ENSG00000227014, SLC20A1, DAG1, ELL2, DIP2B, DYRK3-AS1, ASXL1, ARFGEF2, CCDC25, COA6-AS1,
ATP2A1, POLE4, MTND6P4, DNAAF10, AC135048.2, ENSG00000223478, ATP6V1G2-DDX39B, AC005972.1, MED22, MIR6853, TTF1, ARL6, TSNAXIP1, CHKA, NUP133, RNF123, MYO5B, CLDN23, AP5B1, ENSG00000250600, AQP1, AATF, RCBTB1, SLC35D1, ESRRA,
TBC1D20, ENSG00000255104, FMNL2, CSRP1-AS1, LACTB2-AS1, DNAJC8, SNORD33, ADAMTSL4, MIR638, ALOX12B, RUNX1T1, AC099066.1, AL023806.1, JRKL, MIR4766, AC105105.2, ANKRD36BP2, DCAF11, CBL, AC134772.1, TMEM91, GSR, TRIM54, ZNF77, ARL14EP,
IPO13, HEYL, R3HDM1, CAPZA2, U2AF2, RNA5SP155, ENSG00000247735, NAGPA, ZNF182, GSDMC, LINC01460, ENSG00000232412, ENSG00000244295, BDP1, ENSG00000272916, CADM1, SLC12A6, CLIP2, AL121906.1, TRIM31, H2AC8, TLCD3B, SCAF1, NPC1, TNFRSF1A,
OAZ1, CETN3, ERI1, TMEM69, RNF24, DIS3, FAM169A, LINC01020, RPL23, CIRBP-AS1, NBPF15, AC104506.1, NBPF3, ENSG00000267484, AC079305.3, LPP-AS2, HDLBP, CCDC186, VPS53, LRRD1, RPN1, ENSG00000230021, CENPM, ABI3, AC010335.1,
ELAVL2, ENSG00000235042, ENSG00000259349, RAB35-AS1, ZFP3-DT, TTC33, MRPL58, RND2, VPS13B, C8orf82, AP006623.1, SEC22B, PYGO2, BEGAIN, NOP14, RETREG3, XPA, PPAT, IRF8, BIVM, KCNN3, HOGA1, YLPM1, ZYG11A, DOK1,
ARID4A, MCCD1, CNTNAP3B, SNORD62A, LAMTOR2, RABGAP1L-DT, ENSG00000228242, DMWD, ENSG00000256100, ENSG00000133961, CAMSAP3, ENSG00000232098, LCIIAR, ENSG00000280734, SETDB2, SYNE4, NUTM2B-AS1, CDC42EP1, ARRDC3-AS1, PRELID3A, PPM1F, CCDC192, ZYG11B, CTC1, SLC49A4,
PRKG1-AS1, PRKCQ, KDM4C, IRGQ, CHST8, ZNF627, SLC25A14, AC008667.1, PTRHD1, ENSG00000231170, VIPAS39, CDCA5, SF3A2, ENSG00000248278, KIF18A, ADGRA3P1, PSMD14-DT, FOXO1, ZNF414, OCEL1, ZCCHC14, CSRP2, MAPKAPK5-AS1, LOC124904154, LINC02864,
AC107373.2, GCC1, CUEDC2, PTGES3L-AARSD1, QDPR, THAP7-AS1, MFN1, GRK2, RAB3D, AC069213.1, DDIT4, ISG20, ERBB2, C12orf42, RN7SKP114, DNAAF4-CCPG1, BCAP29, SMAGP, ENSG00000262001, TNS3, AC008703.1, RN7SL632P, AC008735.1, AC112236.2, TMTC2,
FANCL, NFIL3, FAAP24, U2SURP-AS1, TIMM50, POLR2F-AS1, BCL7B, NLGN2, STK26, RCC1, ARHGAP26, Z98885.3, ENSG00000177738, BBS12, ERCC8, TCF19, H2AC14, WEE2P1, ENSG00000253227, IGFBP4, GLI2, ENSG00000259132, ETFDH, ZNF599, CCDC47,
AC096920.1, ZNF207, CDON, ABL1, CALY, ZNF436, DGAT1, WT1-AS, STAG3L5P, ENSG00000273596, MB21D2, RN7SL181P, TEKTIP1, ENSG00000224547, CAGE1, PTGER1, AC034102.6, SPTSSA, HINFP, CHIC2, PHF10, ADGRD1, MADD, KIFBP, AKAP11,
ENSG00000226756, RSPO2, AC005280.1, ENY2, STAP2, ENSG00000257157, SCML1, NDUFV3, SPRTN, NMNAT1, LINC00863, LINC01003, CNR1, CBX2, FZD1, MIR4664, SASH1, DNAAF11, TIMM21, RPLP2P4, LETMD1, SLC25A6, SOS1, CSAD, EIF2B4,
CCL20, TXNL1, SCAND3-AS1, ERI3, SLC10A3, RALGAPA2, SLC43A1, MIER2, GREB1, RNF169, CFLAR, MIR548H2, TEX10, NEIL2, ABHD2, C15orf40, NDUFAB1, UBE2T, MIR3190, SWT1, MROH6, FRMD3, DUSP6, PIBF1, CBLB,
ZDHHC24, LINC01513, ENSG00000163156, UPK3B, ZPR1, NPAS2, MIR6090, TRIOBP, Z93241.1, SEC24D, LIPH, STOML2, RETSAT, PDHA1, ENSG00000279613, CIDECP1, LARP1, ENSG00000253125, BANF1, AC009309.1, TPM3, EEF2KMT, RAB11FIP2, AC245014.3, AL353803.4,
ENSG00000254979, ENSG00000268804, TUBD1, NUTM2A-AS1, HAUS6, HMGN1, DNAAF9, GOLGA1, ENSG00000277108, LINC01275, UGT2B11, NOP9, ATP5MK, PDIA5, DRAM1, MED14, AMFR, CMC4, NEIL1, CABLES2, STK40, IQANK1, PGAM5, PRR29-AS1, RPS19,
LYRM4, CMTM3, NRXN2, DDX10, RRP12, AC084018.1, SMO, HNRNPA0, RNF166, TMEM179B, TMEM37, SOX13, ENSG00000267797, STRN, SMIM1, ACAP1, RHOBTB2, AP1G2, ENSG00000255835, ZNF22-AS1, ZNF114, PRDX3, TRAJ47, ENSG00000259641, PSORS1C1,
UBN1, BACC1, PSMA4, MRPL24, SLC35B4, EOMES, AL031848.2, SERINC1, JPH2, RPS21-DT, ENSG00000223734, LINC01409, MYC, ZER1, IL1RAP, EMSY, ENSG00000254607, KCNJ5-AS1, ENSG00000214111, TMEM8B, MARS1, EDF1, STX5-DT, SET, ENSG00000226856,
KCTD6, FHIP1B, WSB1, NPHP3-ACAD11, EP400, HLCS, CEMIP, SZT2, IFT20, ENSG00000258790, MIR3921, ZNF367, HYAL2, VAPB, IDI1, GDE1, ENSG00000170919, SNORA16A, TNFRSF11A, CPSF7, FBXO45, SNHG4, LACTB, ARPC4-TTLL3, ADGRE5,
NUDT13, PRMT5-DT, GLG1, BICRA, DNAAF3, CXCL8, ELL3, METTL1, SPRYD4, CCL4, AC091212.1, FAM86B3P, SBF2, ENSG00000239969, MIR4482, TGFB2, LOC107985020, UHMK1, GSPT1, AP4S1, MT1A, NPDC1, MCM5, ATP6V1E1, SLC51B,
LRRC58, TRNT1, BAIAP2-DT, POM121C, HLA-E, MYL12-AS1, ARSK, CCT6P1, ELP4, CDK11A, USP36, TRMT10C, SLC16A13, FAM117A, PTOV1, KCTD18, ZFX-AS1, ULBP3, GALNT9, HCG15, FKTN, CCT2, C1orf35, ENSG00000256982, PUS1,
ADK, ELAVL1, ABL2, CCDC69, TMEM185B, ZFP2, FAM120B, TPI1P2, AP000350.5, ZYX, TMEM150C, ENSG00000260778, RNU5B-1, HNRNPH2, BAG2, TRAPPC2, SIGIRR, ENSG00000271200, DNAJA3, USP24, KMT5C, GLB1, MMAB, CAPRIN1, LINC02392,
NABP2, USP3-AS1, SPHK2, NDRG1, FAM76A, PIWIL4, GATD1, STT3A, DCUN1D1, MSC, AC079305.1, SLC25A34, GPR137C, MYL12A, ENSG00000144785, C8G, ZBED8, FMO4, CCDC137, TPT1, ARHGEF10, TMEM168, ENSG00000174930, AL021878.2, ENSG00000280431,
POLR2H, MYBL1, TRMT61B, NPHP1, LBX2-AS1, C4orf33, SLC35E3, MCL1, ZNF503, LCP1, DLEU2, HIST1H3C, RHCE, DCLK2, ST6GALNAC2, RASGRP2, AMMECR1, ZNF280B, AGPS, METTL2A, SEMA6A-AS2, ARPIN, ANXA1, CASP7, KANK1,
MRPS18C, PHKA2, ITM2C, VRK1, CDC6, RPL23AP77, ZNF879, ENSG00000238058, RNU6-323P, AC012409.1, PHF7, SHROOM1, NFX1, COL11A2, IL17RC, PPIL1, MFF-DT, SYCP2, SEC24A, TTC28, RAD51AP1, ANKRD55-AS1, ZBTB39, CDKN1A, RNF4,
ATG7, ENSG00000257155, ZNF766, MIR762HG, C11orf71, SERPINB8, GSS, NGDN, PPP6R1, AC015795.1, ADGRF5, DEPDC5, PITRM1-AS1, PIGP, ENSG00000265818, FAM222A, UNKL-AS1, ZNF394, ENSG00000232474, SCAF4, GAMT, RPS27AP6, HHAT, ECI1-AS1, TMED4,
AC211433.2, SPEF1, NOAZFP, PLEKHA5, ATAT1, HSD11B2, AC087190.2, HILPDA-AS1, ENSG00000267047, RNA5SP442, AZIN1, AGO3, MTMR10, LMNB1-DT, RBM12, PCLAF, AC027644.3, ENSG00000224786, CZIB-DT, MOBP, NBEAL2, ENSG00000260101, LRRC36, U3, DNM1L,
ENSG00000230530, MRPL39, FPGT-TNNI3K, CD276, FRMD4A, LETM1, MUS81, ENSG00000253819, CD59, AC006581.1, TBILA, ALKBH6, MAPK12, LRRC37A3, RPL4, PBDC1, MED30, NUP93-DT, SHLD3, TRIM33, SNX13, BTBD7, MOB3C, ZDHHC9, ZMYM3,
RPS6KB2, EHHADH, ALKBH3, NEIL3, ENSG00000267852, CFAP20, PDCD6IP, SMCHD1, KYAT1, ZNF326, ARCN1, CPB2-AS1, PRKAB1-AS1, ZNF181, CCNI, FAM117B, ZNF329, ENSG00000270982, AC011511.3, SLC39A3, CARD9, PARP1, CDH13-AS2, AC009133.4, CRYZ,
THYN1, ZSCAN26, ENSG00000198948, ENSG00000279569, LINC01558, U2AF1L4, PMS2P4, PPM1A, ABHD1, HSD11B1L, IQCH-AS1, IRAK3, LIMD2, REEP2, PEX13, ENSG00000254635, PHIP, EFR3A, OAZ2, AC100835.1, SPINT2, MORC3, ENSG00000283411, ENSG00000280163, ACP2,
GNAI1, WDR59, ABI1, SHMT2, CCDC191, TAOK1, GDF15, USP35, ENSG00000269307, FBXW2, DDX19A, HCG27, ENSG00000280607, LAMTOR3, PCCB, NRCAM, ATP6V1B2, RASSF7, BCAT1, AC126763.1, PHPT1, ENSG00000224157, MNMIP1, LINC01816, C8orf44,
CTSS, GPX4, BAX, SNX12, A4GALT, DYNLRB1, ENSG00000257622, PON2, TCHP, PLXNA4, LRRC42, LINC01485, EPHA10, AC048341.2, BTBD19, ALKBH5, MIR4530, ENSG00000270954, XPC, TMUB2, EEA1, COX8A, MOCS3, FRG1, GATD1-DT,
TGFBI, RIC8A, PAQR9-AS1, TNRC6C-AS1, RPL17, SYCE2, PPM1K, ELANE, PAM16, CNKSR3, FLJ46284, WDR46, ARHGDIB, AFF4, ENSG00000272057, C10orf143, ENSG00000270993, DLG4, POPDC1-AS1, RASGEF1A, VPS51, FAM107B, CHCHD2, SLC13A3, GLIPR1,
AL133343.1, RBP4, EIF4E3, SNORA63B, TXNDC12, CCNG1, USP53, ILRUN, AP2M1, ENSG00000273345, BBS9, RPS25, LINC01978, TAF5, GATAD2A, ARF6, ENSG00000280129, AL590787.1, HSPA1A, LINC00513, ADAMTS3, DPH3, CD101-AS1, CCDC117, CTTNBP2,
AC008760.2, ENSG00000226942, LINC02518, AL137856.1, ZBED4, RAB5IF, COA5, ENSG00000260735, DNAJC18, CASTOR1, HAVCR1, ENSG00000227038, LOC101928450, LOC105372430, NDC80, METTL23, ENSG00000215838, CRTC3-AS1, AP4B1, CCDC28A-AS1, CD83, GOLGA4, PRDM15, GABRE, CDC23,
SETBP1, TUBA1A, RRP36, NDFIP2, LLPH-DT, NOM1, MGAT5, MYOM2, MIR3142HG, ADNP-AS1, ENSG00000223508, TPGS1, ATP6V0B, RPP38-DT, DRC8, WASHC5, NREP, ITGA6, PHETA1, MARCHF8, MORC2, ENSG00000232663, ZDHHC5, ITGAM, AC022784.6,
COMMD10, FANCG, ATCAY, PLEKHG3, ARL3, LOC105370941, MYOM3, ENSG00000257065, BTG2, APIP, STOX2, CYP4F3, RPRD1A, MTX3, MEIOSIN, ATP6V0C, YIPF1, ASB6, ENSG00000273257, HERC1, SIN3A, RCHY1, DEXI, ENSG00000269139, LRRFIP2,
ENSG00000257114, TBC1D14, NAMPT-AS1, ZSCAN20, RNU6-1, RPP38, HAX1, CEBPZOS, VIRMA-DT, MPHOSPH9, TTI1, PRKD3-DT, ABRAXAS2, ZKSCAN2, ENSG00000271002, NOP10, MDM2, C19orf25, SAMD5, SLC7A5-AS1, CPNE6, BCL6B, GOLM2, INPP5E, RPS15A,
NFKBIA, ZNF226, TIMM23B, NDUFAF6, WBP2NL, ATP2B4, AC011815.1, HTRA1, ENSG00000244879, USP31, GMPPA, LHX3, SMG1, HDAC5, GFER, ENSG00000224441, CASZ1, EFNA1, AAR2, SNORA17A, ERVK3-1, AC010913.1, FNTB, KPNA4, SRRM3,
MSH3, ALG2, DYNC1LI1, PPIF, NPHP3, FAM171A2, DYNLT2B, EIF3I, ZC3H12A, ENSG00000269580, LOC124902847, LIAT1, THUMPD2, ENSG00000262294, MRPL52, TMCC2, EXO5, FAM114A1, AC092849.2, ENSG00000273571, EPHA2, SYT7, SORL1, ANAPC11, NFATC1,
CLTB, NOD1, TRMT1, MTRFR, AARSD1, RNU5A-8P, DUSP28, FBXL19, RBBP5, DOC2A, VTI1B, UBE2D2, ENSG00000272734, KCP, ENSG00000250061, GPR27, SFMBT1, SPOPL, ENSG00000225914, ZNF524, KIF2C, CGAS, CFAP69, IFFO2, HAS2-AS1,
ID4, ZNF141, ENSG00000224418, PTK2, NR4A1, CTSL, SUPT5H, EEF1E1, ENSG00000254333, TMEM165, ENSG00000212127, ENSG00000233117, VTRNA2-1, ENSG00000267265, RSU1, STPG4, FKBP5, ANXA4, CLN8, CMAS, UBE2E2-DT, C17orf114, TUBB4A, UQCRQ, WDR6,
RAD51-AS1, EIF1AX, DCBLD2, RBM27-POU4F3, ADARB2-AS1, SOCS4, SIRT3, CDCA8, LOC124900305, UQCRFS1-DT, CHMP1A, CSKMT, GAPVD1, CDKN2C, ZBTB26, HRH1, CHRNA5, RBKS, RPL34-DT, TLCD4-RWDD3, RAB36, CNBD2, FAM86HP, AP001330.4, CEP57L1,
LINC02265, IPO9-AS1, UBR5, ANXA8L1, MIR3662, SLC9A1, DKKL1, IFT172, PGM2L1, ENSG00000272250, IGHMBP2, FRG1HP, CHLSN, UBA2, ELMO3, PGBD2, CETN2, RASEF, PIK3C3, SNORD22, NUDT12, TNPO1, ENSG00000261431, MIR3181, ENSG00000279369,
AC116351.2, LOC124902013, KSR2, CSNK2B, AC093152.1, RAB4B, ZNF337, PLEKHG6, FAM86FP, BAZ1A, AC068675.1, MAPK9, FSIP1, MAPK8IP3, LINC01056, SNORA13, PLA2G15, DYNLRB2, DTD2, B3GNT7, RHBDL1, ANKRD24, ENSG00000258285, WDR89, MTMR9LP,
PTPN3, DHX37, ATM, ZNF30, TUFT1, AC027682.6, GATAD1, LINC01686, ZNF250, GRB2, PIK3CD-AS2, TUBGCP3, TMEM102, AL355076.2, UEVLD, MCM3AP, CDC16, TOR2A, DANT2, PARP8, C1QTNF9, AL138762.1, GAA, PSMB4, NAMPT,
DGKG, MAPK8, DDA1, ZNF593, MIDN, BUB1, RTKN, NLRX1, AL365205.3, AL049796.1, ENSG00000275559, L3MBTL1, EDEM1, TBX3, WDR24, SPECC1, TRMT11, CLPTM1L, TCF3, AC120498.9, LINC03143, RPS15, WTAP, CRELD2, LY6E,
ZNF514, ENSG00000236591, ACAT1, RBM12B-DT, GTF3A, MAVS, ADGRL1-AS1, LOC100130612, RPL13P5, AC090948.2, MAP7D1, THADA, LINC02893, LOC124904890, RALA, FBXO16, MAP3K9, P4HA2, PLEKHB2, ZFX, AC092117.1, TBC1D22A, MRPL53, CSGALNACT2, KLHL42,
AKAP9, CHI3L2, DOCK2, TNFRSF19, SMC2, ENSG00000251569, CNKSR1, CCDC88C, AVPI1, ENSG00000267228, TMEM186, RAVER1, USP40, POGLUT3, FZD5, RNU7-195P, POLR2K, CCDC126, HOXA3, GATA2, TRAK2, ENSG00000227028, SRSF3, TRMT10B, ENSG00000280151,
MAP1B, CCR5AS, DBIL5P, BICD1, ACTR8, FLII, CAP1P2, UBE2L3, RPL14, ABALON, EIF2D, HOXD1, ATP2B1-AS1, SNORD48, H2AJ, GSTO2, NCOA3, SMIM14, AC114401.1, SURF6, ENSG00000266673, TNIK, REL-DT, C4orf36, OR4A41P,
WASL-DT, SLC25A36, ZNF678, ARL6IP5, ACVR2A, PSMC3, FABP5P3, CTSV, CRIPT, NAPEPLD, RPS2, ADPRH, EYA4, PRKAG1, TIMM23, SLC18B1, COMMD2, SPAST, ADRB1, AC006157.1, PFKFB4, LOC124903523, ENSG00000229931, AC117383.1, FAM86GP,
RN7SL832P, LRFN4, CAMK1, DMAC2L, ENSG00000233058, GARNL3, ENSG00000269054, STK25, ENSG00000279035, RNU6ATAC11P, C22orf15, HMGA1, FAM66C, CCDC22, LATS1, BMPR2, ZFAT, RPL13, EXOSC5, SNHG28, SLMAP, AL355303.1, UBAP2L, GCLC, SETD3,
NMRK1, ME3, COA8, ZDHHC14, PIGBOS1, PRDX6, SNHG26, RIOK1, ZC3HC1, ENSG00000260404, COMTD1, GPKOW, CCNF, RGMB-AS1, RNA5SP146, HMSD, MON1B, DCAF12, TBC1D4, AKAP10, WIPI2, RPS6KA5, AC008406.3, DDX17, TRMT5,
HNRNPK, GMPS, TOM1, RLIM, RNF26, NEK4, ENSG00000281808, HSPA1L, ADM2, RTRAF, SPG21, SOCS6, IDH2, BEND6, HSP90AA1, DAB2IP, SNRPE, HAL, LYRM7, SDC1, DENND1A, DMGDH, H2BC18, GGN, ZNF384,
VDAC1, PRR3, OR10J6P, SH3BGR, FSAF1, MRPS16, PART1, BCL10, MPZL1, VPS26A, FARSA, NMB, CDC123, AC009522.1, NRIP3, ARSA, HROB, RBL2, SLC27A3, THRAP3, ENSG00000258529, ENSG00000277830, BCAR3, MBTD1, EPHA5,
LINC01504, OGFR, ARL16, SYCE3, RABGAP1L, SPART-AS1, IFNAR2, BRF2, AC022201.2, LYRM9, PRPS2, SBDS, MRPS25, ENSG00000255533, UTP4, LINC00471, PMPCA, ENSG00000257830, SPRYD3, RPL27, PCNT, BIRC6, AC040914.1, ENSG00000242001, OSGEPL1,
CCNT2, TSTD3, ENSG00000235010, FARP2, ENSG00000243280, ARC, GARIN5A, OCLN, MORF4L1, SLC9A3P2, PPP1R9B, MTPAP, RTF1, PMF1-BGLAP, APOL2, PDIA3, GSTM4, NXPE3, KCNQ1OT1, AADAT, P4HA1, ENSG00000279753, ENSG00000279174, ACAP2, TCF7L2,
SAP30L, JAK2, MFSD8, A2M-AS1, SNX30, SLC38A9, CLP1, PGRMC1, PSIP1, C8orf48, MYO1B, SUN1, ARID5A, ENSG00000169093, MASP1, PPME1, MMP11, ZNF510, LOC101928188, UBXN8, CASK, LOC100419700, MIR4525, FYRD1, NIBAN3,
DYRK2, AC087393.2, CAMKK1, GET1, ENSG00000269476, HMGN3-AS1, BCORL1, PTAR1, APOLD1, OVOL1-AS1, INTS5, LAS1L, VEGFA, CCDC87, IKBKB, SLC35E1, PIGX, AP4E1, MAPK1IP1L, USP7, STX1A, HAGHL, RNPC3, LNCATV, CFAP141,
ANKRD11, FAM174A-DT, TNFRSF21, ENSG00000256632, LINC01116, AC134682.1, C14orf93, AL162386.2, HCLS1, GPATCH4, ADAMTSL4-AS2, MEGF9, AL357552.2, SCNN1A, AC091979.2, UBE2V2, NDUFC2, IFT43, ENTPD2, HYLS1, NRM, ENSG00000270287, ENSG00000240006, CRIP1, NSUN2,
MTX2, TMEM167B-DT, RN7SKP127, CCNL2, MRPS31P5, SLX9, AL161729.1, SMURF2, CLN8-AS1, ZNF628, ATXN7L1, ZNF354A, LINC03065, C6orf136, SPACA6, MBD3, TIMM8B, SMTN, PFN4, PFDN1, SNAP25, SLC35A3, MST1R, TLCD2, AC068831.6,
ENSG00000263020, ASAP3, FAM110A, ATP6V0E2, ENSG00000257878, PKIA, IL18BP, IQCE, KCNMA1, TTC12-DT, SERPINB9, PNKD, CFAP418, PRMT7, FAM222B, C1RL, NAGA, BCL3, ERC2, PPP3CA-DT, VCF2, CXXC1, WT1, MMADHC, LOC101927687,
GANAB, ATP5MC1, PLCG1, HDIP1, CST3, ZNF230, CEP41, SARM1, SNX17, ACVR1B, SNORD65C, AAK1, TMC1, LRP12, CEACAM19, ENSG00000264070, GPR17, RAB23, DSN1, ANGEL2, ENSG00000272524, OAT, MAPKAP1, ENSG00000279491, NOL8,
HSPA12A, HSDL1, TLNRD1, STX4, TLE1-DT, SLC26A11, HEXD, MAPKAPK5, COASY, OTUD1, ZFC3H1, MIIP, ARRDC3, ENSG00000273270, USF2, MAP3K2-DT, RAB8A, NDRG3, CBR1, AC022167.1, TBC1D5, HEMK2, MCAM, RPS9, ENSG00000247317,
ENSG00000259522, PSME2, DDX19A-DT, HIF1A, FUBP3, UGGT2, CCNDBP1, DNAJA2-DT, TMEM132A, CDK12, HS3ST1, ASAP1, RICTOR, RAD51C, THUMPD3, CLCN6, PARGP1, LOC105379327, FEZ2, AC011450.1, TRIM3, KRAS, PPIL6, ZNF426, LTBP1,
ARPIN-AP3S2, TTC16, ZNF213, ENSG00000255517, TMEM134, EIF4B, TRAJ11, INPP4A, TCTN3, TRD-AS1, AP001208.1, PPP4C, DNAJC17, B4GALT3, FBXO42, DYRK1B, RRAGC-DT, TPRG1L, CXCL5, AC008250.2, STRAP, AC005324.5, PLXNB1, ABHD14A-ACY1, L2HGDH,
SLC35F3, ENSG00000151327, CDC14A, ZFHX2, PSMA3-AS1, SPECC1-DT, CPM, SEH1L, LOC100287808, RMI1, ZNF417, FBXO31, UBE2F-SCLY, RECQL5, POU2F2, ATP10D, CS, P2RX5, GMEB1, EXTL3, WRNIP1, TSLIG2, PI4KB, HSF2, KCNJ12,
PSMA5, RPS27A, CELF4, TCEA2, ZNF32, EHD4, MPHOSPH10, ENSG00000262879, SYNJ2BP-COX16, NDUFV2, ENSG00000235181, THBS4, USE1, KDM5C, NDUFB10, ZW10, RAB9A, PHF1, AC010761.6, VGLL4, ZKSCAN2-DT, LOC124902629, H2AC17, ASTN2, TP53BP2,
CHILL1, AL160313.1, TTC38, DPH5-DT, NUBPL, TGM2, BTBD2, IGFBP7, REXO1, MIR924HG, ENSG00000263307, ARHGAP23, TSPAN32, CISD3, RHOBTB3, SGSH, SMIM29, COMMD6, GNAI3, SHISA5, ATP6AP1, FOSL2, PDP2, COX5B, AC005625.1,
USP54, PSMB6, MT1X, PRKCZ-DT, ENSG00000187999, DIS3L-AS1, ZDHHC7, CRYL1, ENSG00000251298, DUSP15, EDN2, AP000786.1, AKAP13, INTS6L-AS1, MICAL2, C19orf33, ACTR5, HERPUD2-AS1, MYG1, ERCC1, BBC3, ENSG00000273734, MDGA1, AC104187.1, PVT1,
NIFK-AS1, RNPEPL1, ALG11, GOT2, IGLC2, LRRC1, CYP2S1, SELENBP1, RNF8, KANK2, ENSG00000227959, VEZT, H2BC12, NPTN, FDPS, UBE3B, DNER, CERS6, TUBG2, DMXL2, AL158817.1, ZBTB37, RAB21, ENSG00000262481, SLU7,
HSPB2, HPF1, LOC124901355, MIR548AW, SMIM14-DT, NEK2-DT, ENSG00000249743, ZNF841, UAP1L1, ENSG00000251396, COX5A, COPB2-DT, GNPDA2, RN7SL774P, GTF2IRD2B, CCNJ, HMGA2, NDST2, NDUFC2-KCTD14, MLLT3, GNAL, AC005342.1, FGD3, HNRNPA1P19, SNHG20,
MEGF8, ANKEF1, ENSG00000222438, DUT-AS1, MCMBP, ENSG00000258017, HIGD1B, RAB20, NCAPH2, NUDT16L2P, TMEM232, EXOSC6, RAB31, AC080129.1, ABCC12, PNP, SAAL1, RASL11A, GNAS, RASSF1-AS1, MINPP1, CDC25C, MYO18B, AC017083.1, TMEM191A,
CEP350, HBP1, GTF2H1, PHRF1, SNORD1C, PAQR4, CCT5, LDHA, PIP4P1, ARHGAP27, ERCC5, NETO2, RNU4-2, TENT4A, UFD1-AS1, ANKRD46, ENSG00000140650, FAM111B, SMOC1, SPIRE2, ENSG00000266101, H2BC11, C5orf63, SLC9A6, ENSG00000240338,
KRI1, FOXL1, CREBL2, UCP2, HOXA5, FAM193A, TRPC4AP, PXN, SSNA1, NRAS, ENSG00000259357, ARHGAP45, SLC37A2, MEG3, MNT, CKLF-CMTM1, AC242426.2, DUSP1, SHF, CSNK1A1, PHKG2, AHSA2P, ADRM1, SLC25A46, MARK2,
AL512506.1, SH2D3A, TSSK6, RNU6-169P, PRKAR2B, PRCP, NOP16, SERGEF, AC004241.4, OS9, ABCB7, CDC42SE1, MTRR, PTGS2, ANKRD42, MIR103A2, STX8, FBXO38, ETV5, MOSPD1, ENSG00000242735, GRAMD4, AC124861.1, AC010336.2, FKBP11,
DLD, CCPG1, EFR3B, PTRH1, MANF, BRCA2, AKAP7, ITGB1-DT, NT5C2, ZNF223, ZNF843, NSA2, NPRL3, MOB3A, AC012485.1, IQCK-AS1, PRR5, ZNF410, RTN4IP1, RPL10, FGF2, SOD2, SH3BP5L, KASH5, CACHD1,
EIF2B2, SHQ1, DRAM2, DNAAF2, SMIM19, LZTS2, RBMXL1, IFNLR1, ITGB7, ENSG00000247872, AC005841.1, C10orf90, NFYA, STARD10, WDR54, IFT54, LAGE3, SNRNP70, ZBTB3, KAT14, ENSG00000232104, DHRS7, SIX1, C22orf23, CLCF1,
CLCN7, LINC01843, SLC16A10, ENSG00000270299, LPGAT1-AS1, LSM14A, HES7, RAB11B, RPL31, EIF5A2, LRRC8B, GLO1, GPN3, SCARF1, POP4, ZSWIM8, ZNF398, PPCDC, MIR4491, PPP1R9A, POPDC3, ZNF687, ZMYND19, ZFP82, ROBO3,
CAVIN3, VDAC1P13, ZNF511-PRAP1, ENSG00000229989, LOC105374593, PTGR3, PSME3IP1, AC073263.2, HID1, SBF1, AP3M1, ENSG00000274874, MRPS9, KCTD3, GSTP1, MIR4716, BATF, DSTYK, DROSHA, ENSG00000279748, DNMT3B, FZR1, ENSG00000280440, UBR4, AP001107.2,
DYNLL2, NUDT22, TRIM27, TMEM187, IP6K2, AP004609.1, SPSB3, MIDEAS-AS1, AK6, CEACAM16-AS1, AC021016.3, S100A11, ARHGEF3, INTS11, ERCC6, ZNF652-AS1, THOC3, CHD9NB, KCMF1, FCF1, DPM2, ENSG00000267737, MAP2K6, APMAP, KLRK1-AS1,
ECE2, GUSBP11, MIEF1, ENSG00000267321, NANOS1, CNIH1, PALS1, AC097532.2, CYP2R1, C22orf46P, C1S, LINC02980, IBA57-DT, LOC105370777, POLD3, C9orf72, RNVU1-23, ST13, AC090844.2, FIGNL1, ENSG00000258569, PPOX, TIMM22, MAGI2-AS3, TBCD,
PCSK6-AS1, KDM7A-DT, RNU7-30P, TUBB, ROGDI, DPAGT1, C1R, CCDC59, PDXP-DT, LINC01619, RANBP2, POLR3C, TRAF4, DDHD2, CASP6, ABTB1, NFU1, PLA2G6, ZRANB2-DT, LYL1, HSPA4L, CCDC112, ENSG00000228700, ZC3H14, AC007953.1,
CLMP, DBF4B, MTIF3, CHAMP1, ENSG00000231154, AC004803.1, AP002856.3, CCDC9B, POLL, AC008115.1, NEDD4, REM2, F12, HSCB, TFR2, TRIM41, MTSS1, CREB3L2, COPZ2, RAD51D, PABPC1L, PLSCR2, POLE2, RNFT2, ENSG00000186184,
AC073050.1, PCSK6, LRRC59, HMGN4, PELI1, PHB2, KRT4, ENSG00000212978, IGF2BP1, LOC105369167, ENSG00000282827, PXT1, NEU1, RPL9, UBE2G1, PABPC1, IRAK2, PRDX1, CLPB, SNORD45C, ENSG00000203363, PRR14, ENSG00000228801, AL732314.6, COL12A1,
GNPTAB, MFHAS1, ATAD2B, VPS37C, MAP2K2, SOX12, PAQR8, SYNRG, HEATR4, LINC00339, MIR4425, STAT4, LRIG2, PDE4D-AS1, PTENP1-AS, NISCH, POLR2J, AL031665.2, PLSCR4, FKBP4, ENSG00000238166, ING2, COPS6, VANGL1, TRIM4,
SERPINB6, CD58, RRP15, ZNF438, TTTY15, ARFGAP1, SNPH, WDR38, CDC42BPA, SERINC2, HSD11B1-AS1, ENSG00000154874, PRSS27, MRPS33, SNRNP40, ENSG00000171570, ACADSB, STAG3L3, RAP2C, PIK3CD-AS1, DTNA, CCAR2, ZNF792, NRBP1, PANK4,
ENSG00000273272, CMTM4, DRAP1, ENSG00000258325, MKNK2, DHX9, ZNF140, MCM4, DESI2, AC010761.2, ABCA11P, ENSG00000205754, SUGT1-DT, RNU5B-4P, PNRC1, TTC7B, ENSG00000258982, BCL6, SRPK2, GGPS1, GRPEL2, SLC7A7, TSGA10, SPRING1, VPS28,
HIRA, CC2D1B, CXorf38, SSR1, MRPL36, NMT2, NSUN5, ACBD4, DCPH1, ENSG00000224063, ANXA6, LRRC28, UMPS, SLC25A16, TMEM167B, YAP1-DT, LOC105372988, SLC2A6, LINC01117, ENSG00000277447, AC079949.2, SFTA2, PSME1, ENSG00000269388, BICC1,
TANK, JAK3, TBCA, MAP7D3, SORD, SYNPO, AC087518.1, NUDT6, SELENOM, MYSM1, ENSG00000224535, MRPL20-AS1, FAXC, MRPS23, AC010997.3, SPATA6L, ASCC3, ANAPC2, RNVU1-3, AC016257.1, L3HYPDH, DENND4C, PHOSPHO1, CNTLN, ODAD4,
CIBAR1, RPS24, RNF213-AS1, TEX26-AS2, SIX4, RBBP4, PARP9, ENSG00000262099, SYS1-DBNDD2, EHMT1, LINC00620, FNIP2, MIR5194, CCDC169-SOHLH2, ENSG00000256591, AL136301.1, ABHD4, FAM21EP, ITK, SMC5, ERV3-1, TP53, ENSG00000230832, UROS, EIF2A,
INTS7, ZBTB35, RNVU1-28, CAVIN2, IRF1, CLASRP, TRAPPC10, ENSG00000215158, NUDT8, BANP, LRIG2-DT, LIN37, LTBR, CDC26, MIR5588, LOC101928893, THSD7A, ETHE1, ENSG00000158169, INVS, MANSC1, FA2H, RANBP3-DT, ENSG00000282682, MYH9-DT,
NR3C2, AVL9, ZNF784, EAPP, KLHL28, SS18L1, NCKAP5L, AC067750.1, POFUT2, HSPA2-AS1, AC022509.4, MIR760, FRG1BP, SP9, TSNAX-DISC1, PRKRA, UVRAG, MIR4515, SGCE, AL136131.3, SBF2-AS1, FANK1-AS1, AC126696.1, C19orf38, ZNF773,
C5orf15, ENSG00000226445, ENSG00000259843, TASOR2, SPTAN1, CREB3L1, ENSG00000255606, PCNX4, MIR3936HG, G2E3, ANXA7, CACYBP, AC025031.4, ENSG00000282840, CCNH, DPH1, HCFC1, SREBF2, GREB1L, SNHG33, DNPEP-AS1, ZNF37BP, LNCOC1, AC012508.2, H2BC17,
FUT8, AC017116.1, SUZ12, ENSG00000260475, ENSG00000257489, TMEM14B-DT, MIR4734, MRPS22, PAK1, ACAD8, MYBPC1, ZC3H18, SLF2, SCD, CRELD1, SLC25A3, ELOF1, FHL2, ENSG00000262583, NAXD, MTIF2, LINC02693, LDOC1, SPAG9, STAMBPL1,
SLC17A5, NALT1, CYB5D2, SNHG7, ENSG00000268061, ZFYVE26, MTSS2, ENSG00000257433, CLPTM1, ZDHHC8BP, ZBTB12, RGS12, HMG20A, ENSG00000203761, TARDBP, SMAD1, MISFA, GCHFR, FANK1, ENSG00000240790, GALNT10, PRPSAP1, FGD6, USP22, DESI1,
VAX2, MRM2, ENSG00000279791, CEND1, UTP3, MYL6B-AS1, CENPQ, SLC19A2, PCID2, LINC01433, DONSON, SULF1, ZNF451, FABP5P5, FLNA, UBXN2B, NFIB, PLEKHA2, TMEM47, SLC8B1, AC244250.1, TRIM29, ZNF674-AS1, HNRNPDL, AC103843.1,
LINC03057, ENSG00000267174, RBL1, WEE2-AS1, SLC2A1-DT, KANSL1, FNBP1, ZFYVE1, Vault-3, ENSG00000261067, UBA52, HNF1A, ANP32E, GDF9, SNHG11, BFAR, MAMLD1, PHF14, CCDC163, GUCD1, ENSG00000255050, ENSG00000269181, CHMP2B, LBHD1, PCTP,
ACP1, TGDS, SMARCD2, ENSG00000231622, ANKRD36, MOAP1, EIF4G3, ASTL, TSPYL5, MED28, HCAR2, PLOD1, TFDP1, ENSG00000249740, JTB-DT, RRN3, SNORD60, ENSG00000259763, ENSG00000218180, WDR70, PDCD6IPP2, VPS9D1-AS1, POLR2LP1, ZFYVE21, NAPG,
HLA-A, GPC2, GEM, LOC100289230, UBE2I, ENSG00000280155, ENSG00000228437, GRM4, TM7SF3, COX14, TEC, C1orf122, SLC27A1, NAPRT, DDX55, RNF103-CHMP3, VPS45, AP005131.2, PHAX, GTPBP4, HRCT1, SURF2, ENSG00000259577, BARD1, GTF2H5,
RNA5S17, PNPO, NDUFS4, SFT2D2, INSIG1, PGP, PARP10, GPN1, JADE3, AHDC1, SAP30L-AS1, CSTF2, SPAG8, FSD1L, AC002470.1, BTN2A1, EMD, RABGGTA, ENSG00000278949, AMZ2P1, MED1, FAR2, LCN10, CPT1C, HEY1,
SKIDA1, ENSG00000255254, PKN1, LBH, PPM1H, ENSG00000225506, CXCL14, ZFP36, BTD, PEX6, ANKRD33BP1, BOLA3, ENSG00000270711, ZNF609, ENSG00000259171, HSPA6, ENSG00000272911, TOP6BL, SLC25A4, PIMREG, RAD54B, AC008622.2, MCCC1, AC027449.1, RPL28,
AMMECR1L, DDX41, ENSG00000280211, NKRF, HCFC1R1, BCL9L, SDHC, SNX9, TOM1L2, ENSG00000196741, SYNGR4, ENSG00000228274, TFPI2, GUF1, HNRNPA1P49, TERF1, DLG3, SF3B2, POM121L2, RAB3IP-DT, C22orf39, ARHGDIA, MBD4, RNF19A, SYCP3
